# regulation of mitochondrial fusion

Organism: Macaca mulatta
Source: Gene Ontology annotations
Aspect: biological process
Evidence codes: IEA electronic annotation

Any process that modulates the frequency, rate or extent of merging of two or more mitochondria within a cell to form a single compartment.

Genes annotated directly (1):
- MTCH2 (mitochondrial carrier 2): involved in, IEA

Further genes annotated to more specific terms (9):
- ADCK1 (aarF domain containing kinase 1)
- HUWE1 (HECT, UBA and WWE domain containing E3 ubiquitin protein ligase 1)
- MIEF1 (mitochondrial elongation factor 1)
- MUL1 (mitochondrial E3 ubiquitin protein ligase 1)
- OMA1 (OMA1 zinc metallopeptidase)
- PRKN (parkin RBR E3 ubiquitin protein ligase)
- TFRC (transferrin receptor)
- VAT1 (vesicle amine transport 1)
- YME1L1 (YME1 like 1 ATPase)

Identifier: GO:0010635
Parent terms: is a regulation of mitochondrion organization; is a regulation of anatomical structure morphogenesis
Regulates: regulates mitochondrial fusion
Child terms with annotated genes: positive regulation of mitochondrial fusion (3); negative regulation of mitochondrial fusion (6)
